Gene set: PMC10888452__F1
Species: Homo sapiens
Database: Harmonizome dataset PFOCR Pathway Figure Associations 2024
Description: The PI3K/AKT signaling pathway and its activation (Pathway Figure Optical Character Recognition, )
Study: PMC10888452
Link: https://pfocr.wikipathways.org/figures/PMC10888452__F1.html
Set type: pathway
Association: protein-pathway associations extracted from figures in published literature
Measurement: association by literature curation

Genes (7):
BAD, MDM2, PDK1, PTEN, TRAF6, TSC1, TSC2
